Organism: Xenopus laevis
Source: Alliance of Genome Resources disease annotations
Evidence codes: IEA electronic annotation

Associated genes (19):
- ace.L (angiotensin I converting enzyme L homeolog): implicated via orthology, IEA based on ACE (Hsa)
- agtr1.L (angiotensin II receptor type 1 L homeolog): implicated via orthology, IEA based on AGTR1 (Hsa)
- agtr1.S (angiotensin II receptor type 1 S homeolog): implicated via orthology, IEA based on AGTR1 (Hsa)
- ccr2.L (chemokine (C-C motif) receptor 2 L homeolog): implicated via orthology, IEA based on CCR2 (Hsa)
- ccr2.S (chemokine (C-C motif) receptor 2 S homeolog): implicated via orthology, IEA based on CCR2 (Hsa)
- cdkn1a.L (cyclin-dependent kinase inhibitor 1A L homeolog): marker via orthology, IEA based on CDKN1A (Hsa)
- cdkn1a.S (cyclin-dependent kinase inhibitor 1A S homeolog): marker via orthology, IEA based on CDKN1A (Hsa)
- cfh.L (complement factor H L homeolog): implicated via orthology, IEA based on CFH (Hsa)
- cfh.S (complement factor H S homeolog): implicated via orthology, IEA based on CFH (Hsa)
- chit1.S (chitinase 1 (chitotriosidase) S homeolog): marker via orthology, IEA based on CHIT1 (Hsa)
- ctla4.L (cytotoxic T-lymphocyte associated protein 4 L homeolog): implicated via orthology, IEA based on CTLA4 (Hsa)
- ctla4.S (cytotoxic T-lymphocyte associated protein 4 S homeolog): implicated via orthology, IEA based on CTLA4 (Hsa)
- ctss.L (cathepsin S L homeolog): marker via orthology, IEA based on CTSS (Hsa)
- ctss.S (cathepsin S S homeolog): marker via orthology, IEA based on CTSS (Hsa)
- il18.L (interleukin 18 gene 1 L homeolog): marker via orthology, IEA based on IL18 (Hsa)
- il18.S (interleukin 18 gene 1 S homeolog): marker via orthology, IEA based on IL18 (Hsa)
- ptgs2.L (prostaglandin-endoperoxide synthase 2 L homeolog): marker via orthology, IEA based on PTGS2 (Hsa) | implicated via orthology, IEA based on PTGS2 (Hsa)
- ptgs2.S (prostaglandin-endoperoxide synthase 2S homeolog): marker via orthology, IEA based on PTGS2 (Hsa) | implicated via orthology, IEA based on PTGS2 (Hsa)
- slc11a1.L (solute carrier family 11 member 1 L homeolog): implicated via orthology, IEA based on SLC11A1 (Hsa)

Further genes annotated to more specific terms (57):
- tnc.L (tenascin C L homeolog)
- lta.L (lymphotoxin alpha L homeolog)
- tgfb1.S (transforming growth factor beta 1 S homeolog)
- ada.L (adenosine deaminase L homeolog)
- crp.L (C-reactive protein, pentraxin-related L homeolog)
- abop.L
- c3.S (complement C3 S homeolog)
- c3.L (complement C3 L homeolog)
- crp.2.S (C-reactive protein, pentraxin-related, gene 2 S homeolog)
- cftr.S (cystic fibrosis transmembrane conductance regulator S homeolog)
- ccr7.L (C-C motif chemokine receptor 7 L homeolog)
- ngf.L (nerve growth factor L homeolog)
- ccl5.L (chemokine (C-C motif) ligand 5 L homeolog)
- tnc.S (tenascin C S homeolog)
- cxcl10.S (C-X-C motif chemokine ligand 10 S homeolog)
- tlr2.L (toll like receptor 2 L homeolog)
- cyba.S (cytochrome b-245 alpha polypeptide S homeolog)
- cxcl9.S (C-X-C motif chemokine ligand 9 S homeolog)
- ada.S (adenosine deaminase S homeolog)
- bdnf.L (brain-derived neurotrophic factor L homeolog)
- ntrk1.S (neurotrophic receptor tyrosine kinase 1 S homeolog)
- ccl5.S (chemokine (C-C motif) ligand 5 S homeolog)
- nos2.L (nitric oxide synthase 2 L homeolog)
- crp.2.L (C-reactive protein, pentraxin-related, gene 2 L homeolog)
- vip.S (vasoactive intestinal peptide S homeolog)
- egr1.L (early growth response 1 L homeolog)
- abo.4.L (ABO, alpha 1-3-N-acetylgalactosaminyltransferase and alpha 1-3-galactosyltransferase gene 4 L homeolog)
- nr3c1.L (nuclear receptor subfamily 3 group C member 1 L homeolog)
- vip.L (vasoactive intestinal peptide L homeolog)
- nr3c1.S (nuclear receptor subfamily 3 group C member 1 S homeolog)
- ntrk1.L (neurotrophic receptor tyrosine kinase 1 L homeolog)
- crp.4.L (C-reactive protein, pentraxin-related, gene 4 L homeolog)
- cxcr3.L (C-X-C motif chemokine receptor 3 L homeolog)
- tnf.L (tumor necrosis factor L homeolog)
- cxcr3.S (C-X-C motif chemokine receptor 3 S homeolog)
- ada.2.S (adenosine deaminase, gene 2 S homeolog)
- bdnf.S (brain-derived neurotrophic factor S homeolog)
- gc.S (group-specific component (vitamin D binding protein) S homeolog)
- tnf.S (tumor necrosis factor S homeolog)
- abo.2.L (ABO, alpha 1-3-N-acetylgalactosaminyltransferase and alpha 1-3-galactosyltransferase gene 2 L homeolog)
- tlr2.S (toll like receptor 2 S homeolog)
- abo.3.L (ABO, alpha 1-3-N-acetylgalactosaminyltransferase and alpha 1-3-galactosyltransferase gene 3 L homeolog)
- ntf3.L (neurotrophin 3 L homeolog)
- hmox1.L (heme oxygenase 1 L homeolog)
- ntf3.S (neurotrophin 3 S homeolog)
- egr1.S (early growth response 1 S homeolog)
- ngf.S (nerve growth factor S homeolog)
- ccr7.S (C-C motif chemokine receptor 7 S homeolog)
- cftr.L (cystic fibrosis transmembrane conductance regulator L homeolog)
- hmox1.S (heme oxygenase 1 S homeolog)
- lta.S (lymphotoxin alpha S homeolog)
- nos2.S (nitric oxide synthase 2 S homeolog)
- cxcl10.L (C-X-C motif chemokine ligand 10 L homeolog)
- cyba.L (cytochrome b-245 alpha polypeptide L homeolog)
- il18r1.L (interleukin 18 receptor 1, gene 1 L homeolog)
- tgfb1.L (transforming growth factor beta 1 L homeolog)
- sftpa1.L (surfactant protein A1 L homeolog)

Disease: sarcoidosis
A hypersensitivity reaction type IV disease characterized by the growth of collections of inflammatory cells (granulomas) in multiple organs.
Identifier: DOID:11335
Synonyms: Besnier Boeck disease; Besnier Boeck Schaumann Syndrome; Boeck's Disease; Boeck's Sarcoid; Boeck Disease; Boeck Sarcoid
Parent terms: is a lymphoproliferative syndrome; is a hypersensitivity reaction type IV disease
Child terms with annotated genes: pulmonary sarcoidosis (59)
